# Synotia

Organism: Homo sapiens
Source: Human Phenotype Ontology gene annotations

A congenital malformation characterized by the union or approximation of the ears in front of the neck, often accompanied by the absence or defective development of the lower jaw.

Genes with this phenotype in their diseases (2):
- OTX2 (orthodenticle homeobox 2): Agnathia-holoprosencephaly-situs inversus syndrome (ORPHA:990, very frequent)
- PRRX1 (paired related homeobox 1): agnathia-otocephaly complex (OMIM:202650, 2/2); Agnathia-holoprosencephaly-situs inversus syndrome (ORPHA:990, very frequent)

Identifier: HP:0100663
Parent terms: is a Abnormal location of ears
